# positive regulation of calcium-mediated signaling

Organism: Arabidopsis thaliana
Source: Gene Ontology annotations
Aspect: biological process
Evidence codes: IMP mutant phenotype

Any process that activates or increases the frequency, rate or extent of calcium-mediated signaling.

Genes annotated directly (1):
- RIC3 (ROP-interactive CRIB motif-containing protein 3): acts upstream of or within, IMP PMID:15824136

Identifier: GO:0050850
Synonyms: positive regulation of calcium-mediated signalling; up regulation of calcium-mediated signaling; up-regulation of calcium-mediated signaling; upregulation of calcium-mediated signaling
Parent terms: is a regulation of calcium-mediated signaling; is a positive regulation of intracellular signal transduction
Regulates: positively regulates calcium-mediated signaling
